Organism: Homo sapiens
Source: ChEA3 tissue library, breast
Content: genes co-expressed with the factor in samples of this tissue

Co-expressed genes (300):
OR4C49P, PROP1, KHDC1P1, HES3, GPX5, OR7E66P, CTC-479C5.6, ATP6V0E1P2, GSX2, MTND4LP24, RP11-3L10.3, RP11-679I18.4, FAM25EP, RP11-408E5.6, HNRNPA1P20, AC018717.2, RP11-137P24.5, RP11-419L9.1, RP11-97O12.3, CFAP144P2, OR8A2P, OR4C1P, MBD3L4, FBLL1, BHLHA9,
RP11-405F3.2, RPSAP57, RP11-173E2.1, IHH, XTBD1P2, TAAR6, ZNF861P, HDGFL1, OR10C1, RP11-49K24.5, AC023908.1, OR5AU1, A3GALT2, MTCO1P35, CEACAMP6, LYZL1, OR10AD1, HNRNPA1P35, OR6D1P, MLNR, RP11-10G12.2, CRTC2, PNMA6A, SLC25A45, FAM90A11,
HNRNPA1P2, RPS3P7, OR5P3, RP11-710E1.1, PRAMEF8, OR7E104P, GSTA10P, LONRF2P2, RBAK-RBAKDN, FAM181A, PITX2, RP11-18B16.1, MAGEB18, OR8A3P, UGT1A2P, MBD3L3, GDF6, RP4-631H13.5, AE000658.25, UCN3, OR10R3P, RP11-941H19.1, SLC32A1, PSMC1P4, PRSS3P3,
INO80B, SHISA6, TRBV12-3, ZNHIT1P1, RPL5P7, RP1-292L20.2, ZIC3, XXBAC-B33L19.15, NUTF2P8, ADAM20P3, RP11-790I12.6, OR1N2, OR56A3, HNRNPA3P7, RP3-465N24.5, OR6C1, OR7E83P, IQCC, CRIPTOP5, RP11-107G24.3, CH17-184J24.1, SMPD4P2, AC007394.3, RP11-812D23.1, KIF5A,
OR2L5, CDK7P1, RP11-22C11.1, HHATL, RP11-693J15.3, SLC6A13, RPL12P10, U40455.1, RP11-64K12.1, OR6E1P, HNRNPA1P4, VDR, HNRNPA1P51, RP11-53I6.1, TRIM62, RP11-5A11.1, MRGPRE, OR5M2P, RP11-851M3.1, SYNDIG1, NACAP7, MIA-RAB4B, LIN9, SPATA31A1, OR7E41P,
DUS2, KLK12, RP11-565J7.1, KRT8P43, RP11-19N8.2, OR4A1P, TLR12P, NXF3, RP11-158I3.1, GIT2, IFNA7, GNB3, RP11-500M8.6, SPCS2P3, FKBP4P6, MTND1P28, CYP11B1, IGKV1OR-2, OR52M1, RP11-89K11.1, GUSBP4, PRAMEF6, OR8B9P, RP11-568J23.1, HNRNPLP1,
PRAMEF22, RBM22P6, AC011406.2, MYH7B, CRNN, CTRB1, TGIF2P1, CTD-2224J9.8, TEKT2, ATP2A3, RP11-411B10.8, AP000361.2, CTB-88F18.2, MTND2P14, GAPDHP26, SYNDIG1L, SCGB3A1, RPRML, GPR31, RP11-288K12.1, RP11-163O19.8, LRFN2, MSANTD2P1, TPO, RPSAP2,
AC006483.5, RPSAP14, TMEM178A, C8G, TRBV7-9, HOXA2, CACNG7, CACNG2, DNM1P31, SNX6P1, RP5-994D16.12, C6orf47, TMEM222, MUS81, PRAMEF18, FAM32BP, PPP1R14D, ST8SIA3, GZMH, RP11-388K12.3, ADORA3, U82695.5, B3GAT2, RP11-163O19.11, SPATA31A3,
AC004159.1, USP17L13, ZNF589, BNIP3P39, SUMO2P14, SPEG, RNASE9, TUBBP1, SSTR3, THAP12P9, TUBB8P4, SNAP91, AP000357.4, EID2B, FAM90A26, ATXN7L3, SPMIP3, PRAMEF5, SDR9C7, NOXRED1, GTPBP1, IGKV1OR9-2, NPHS1, SNAP23P1, PSMD4P1,
HLA-H, SLC45A4, DCAF12L2, GGTLC2, PPP1R17, OR7C1, FTLP1, HOXA9, IGKV3D-31, ZXDA, GLS2, MTND4P5, SIAH1, RP11-190C22.1, ACTR3BP3, RP11-69H7.2, UROD, MTND5P15, GAREM2, ARK2C, CH17-13I23.3, RARB, TBXT, TUBB4A, DNM1P30,
TNRC18P3, RPL9P25, NHERF4, RP11-403I13.4, GRK5, USP24P1, CDIPT, KRT32, RP11-140L24.3, VN1R96P, ZNF750, MESP2, TSLIG2, CH507-154B10.3, AC098826.4, RNF175, CTD-2102P23.1, UBOX5, ARL4AP2, OR8A1, AC007325.1, GALNT8, ZIC4, PPIAP3, PPIAP33,
RP11-22N12.2, TUBBP9, C1QTNF2, SMIM43, AC023491.2, STAR, PHEX, KLHL10, RPS15AP40, TRBV26OR9-2, KLK11, RPL23AP76, OR4K3, RALY, PRAMEF27, RP11-536P16.5, NUS1P1, CASQ2, GOT1, AKR1C6P, RAB39A, RP11-75A9.3, SPAG11B, RP11-298C3.2, FGF17

Transcription factor: NR0B1 (nuclear receptor subfamily 0 group B member 1)
